Organism: Homo sapiens
Source: DisGeNET, all sources
Class: Congenital Abnormality

Score 0.1 to 0.3 (11):
- ANKRD11 (ankyrin repeat domain 11)
- BRCA1 (BRCA1 DNA repair associated)
- IRF6 (interferon regulatory factor 6)
- MGAT2 (alpha-1,6-mannosyl-glycoprotein 2-beta-N-acetylglucosaminyltransferase)
- MSX1 (msh homeobox 1)
- NECTIN1 (nectin cell adhesion molecule 1)
- USP7 (ubiquitin specific peptidase 7)
- TP63 (tumor protein p63)
- MBD5 (methyl-CpG binding domain protein 5)
- SMOC1 (SPARC related modular calcium binding 1)
- VPS13B (vacuolar protein sorting 13 homolog B)

Score below 0.1, mostly text-mined (1):
SATB2

Disease: Macrodontia
UMLS: C0266036
